cortical endoplasmic reticulum
Xenopus tropicalis, Gene Ontology annotations

A cortical network of highly dynamic tubules that are juxtaposed to the plasma membrane and undergo ring closure and tubule-branching movements.

Identifier: GO:0032541
Synonyms: cortical ER
Parent terms: is a endoplasmic reticulum tubular network; part of cell cortex
Aspect: cellular component
Evidence codes: IBA biological aspect of ancestor

Genes annotated directly (1):
- stimate (STIM activating enhancer): is active in, IBA
